# T cell activation

Organism: Mus musculus
Source: miEAA, miRPathDB GO Biological process mature

microRNAs (6):
mmu-miR-1843a-3p, mmu-miR-1960, mmu-miR-3078-5p, mmu-miR-344-3p, mmu-miR-344c-3p, mmu-miR-378a-3p
